Organism: Homo sapiens
Source: Enrichr library Rummagene signatures
Set type: gene sets mined from supplementary tables of open-access papers
Resource: https://rummagene.com/

Labelled up (34):
- ADAR (adenosine deaminase RNA specific)
- BST2 (bone marrow stromal cell antigen 2)
- EDN1 (endothelin 1)
- EIF2AK2 (eukaryotic translation initiation factor 2 alpha kinase 2)
- GBP1 (guanylate binding protein 1)
- GBP2 (guanylate binding protein 2)
- GBP3 (guanylate binding protein 3)
- IFI35 (interferon induced protein 35)
- IFI44L (interferon induced protein 44 like)
- IFIT1 (interferon induced protein with tetratricopeptide repeats 1)
- IFIT1B (interferon induced protein with tetratricopeptide repeats 1B)
- IFIT2 (interferon induced protein with tetratricopeptide repeats 2)
- IFIT3 (interferon induced protein with tetratricopeptide repeats 3)
- IFITM1 (interferon induced transmembrane protein 1)
- IFITM2 (interferon induced transmembrane protein 2)
- IFITM3 (interferon induced transmembrane protein 3)
- IRF7 (interferon regulatory factor 7)
- ISG15 (ISG15 ubiquitin like modifier)
- JAK2 (Janus kinase 2)
- MT1X (metallothionein 1X)
- MT2A (metallothionein 2A)
- MX1 (MX dynamin like GTPase 1)
- MX2 (MX dynamin like GTPase 2)
- OAS1 (2'-5'-oligoadenylate synthetase 1)
- OAS2 (2'-5'-oligoadenylate synthetase 2)
- OAS3 (2'-5'-oligoadenylate synthetase 3)
- PIK3C2A (phosphatidylinositol-4-phosphate 3-kinase catalytic subunit type 2 alpha)
- PIK3R1 (phosphoinositide-3-kinase regulatory subunit 1)
- PSMB8 (proteasome 20S subunit beta 8)
- RSAD2 (radical S-adenosyl methionine domain containing 2)
- STAT1 (signal transducer and activator of transcription 1)
- STAT2 (signal transducer and activator of transcription 2)
- TAP1 (transporter 1, ATP binding cassette subfamily B member)
- TPR (translocated promoter region, nuclear basket protein)

Gene list: PMC7756074-Table 8.xlsx-Up-regulated-Table S8A Host Response Pathways Associated Up-Regulated Expressed Genes In High Viral Load Compared To Low Viral Load Of Lungs Autopsy Of COVID-19 Patients
Study: PMC7756074
